Organism: Danio rerio
Source: Gene Ontology annotations
Aspect: biological process
Evidence codes: IBA biological aspect of ancestor; IEA electronic annotation; IGI genetic interaction; IMP mutant phenotype

Genes annotated directly (7):
- sp8b (sp8 transcription factor b): acts upstream of or within, IMP PMID:15358670 | involved in, IEA
- sp9 (sp9 transcription factor): acts upstream of or within, IMP PMID:15358670 | involved in, IEA
- sall1a (spalt-like transcription factor 1a): acts upstream of or within, IGI with ZFIN:ZDB-MRPHLNO-060328-1, ZFIN:ZDB-MRPHLNO-060328-5 PMID:16501170
- wnt8a (wingless-type MMTV integration site family, member 8a): acts upstream of or within, IMP PMID:14757644
- ext2 (exostosin glycosyltransferase 2): acts upstream of or within, IMP PMID:16221725
- extl3 (exostosin like glycosyltransferase 3): acts upstream of or within, IMP PMID:16221725
- dstyk (dual serine/threonine and tyrosine protein kinase): involved in, IBA

Genes annotated directly: involved in, IEA (4):
- sp1 (sp1 transcription factor)
- sp3a (sp3a transcription factor)
- sp3b (Sp3b transcription factor)
- sp4 (sp4 transcription factor)

GO term: positive regulation of fibroblast growth factor receptor signaling pathway
Any process that activates or increases the frequency, rate or extent of fibroblast growth factor receptor signaling pathway activity.
Identifier: GO:0045743
Synonyms: positive regulation of FGF receptor signaling pathway; positive regulation of FGF receptor signalling pathway; positive regulation of FGFR signaling pathway; up regulation of fibroblast growth factor receptor signaling pathway; up-regulation of fibroblast growth factor receptor signaling pathway; upregulation of fibroblast growth factor receptor signaling pathway
Parent terms: is a positive regulation of signal transduction; is a regulation of fibroblast growth factor receptor signaling pathway
Regulates: positively regulates fibroblast growth factor receptor signaling pathway
